Set: spleen
Species: Mus musculus
Database: Enrichr library Mouse Gene Atlas
Set type: genes expressed above or below average in a tissue or tissue sample
Resource: http://biogps.org/downloads/

Genes (100):
Arhgap30, Grk2, Madd, Acin1, Rasgrp2, Tgfb1, Fbxl20, Carmil2, Git2, 4930432F04Rik, BC017643, Slc40a1, Phf12, Klrc1, Man2b1, E230029C05Rik, Arhgap45, Ldb1, Nfkb2, A130001G05Rik, Irf3, Fhod1, H2-D1, Gdpd2, Scap,
Ets1, LOC100503855, LOC100503944, Acap1, Vcam1, Abcg3, Il2rb, Rcsd1, Adgre4, Syk, Arhgap4, Ighm, Spib, Arhgef1, Cxcl13, AA415038, Kmt2b, Map4k2, Dennd1c, Akna, 4930595D18Rik, Ms4a1, Igh-VJ558, Ttc7, A930005H10Rik,
A130040M12Rik, 4930405G09Rik, Arb2a, Itk, St6gal1, Dll1, Abi3, Fgd2, Ccl19, Zfp511, Igkv14-111, Tbc1d10c, Tmem26, Pik3cd, Stab2, Crtc2, Fcna, Grk6, Eif4g3, Evl, 6330407A03Rik, Ly6e, Rbm39, LOC100503847, Gimap3,
A130071D04Rik, Igkv8-30, Ube2d2a, 9030607L02Rik, Dtx1, Pla2g2d, Siglecg, Iglv1, Kazald1, Macf1, Map3k14, Zmynd8, Cd74, Igkv15-103, Spic, Xpa, Pou2f2, Pcnx3, Arhgef18, Coch, Peg3, Trim35, Prkd2, Itgal, 4833447I15Rik
